Organism: Mus musculus
Source: MSigDB 2026.2.Mm, Mammalian Phenotype Ontology

Members (21):
Fgfrl1 Ift27 Gata3 Ror2 Frem1 Col2a1 Fgfr2 Bcl11b Arl6 Cdk13 Hcfc1 Gas1 Fgfr1 Alx1 Vax1 Nipbl Fgf9 Zic3 Fgfr3 Pibf1 E330023G01Rik

Gene set: MP_FACE_HYPOPLASIA
decrease in the number of normal cells in normal arrangement in the face, typically resulting in decreased size
Exact source: MP:0030065
